Organism: Homo sapiens
Source: Probes & Drugs

Targets (7):
- AAK1 (AP2 associated kinase 1): inhibitor; biochemical pActivity 5.81
- CLK1 (CDC like kinase 1): inhibitor; biochemical pActivity 6.92
- CLK4 (CDC like kinase 4): inhibitor; biochemical pActivity 7.06
- CSNK2A1 (casein kinase 2 alpha 1): inhibitor; biochemical pActivity 6.48
- CSNK2A2 (casein kinase 2 alpha 2): inhibitor; biochemical pActivity 6.77
- CSNK2A3 (casein kinase 2 alpha 3): inhibitor; biochemical pActivity 6.48
- DYRK1A (dual specificity tyrosine phosphorylation regulated kinase 1A): inhibitor; biochemical pActivity 6.89

Compound: RO4503316-000
